GO term: JUN kinase kinase kinase activity
Species: Rattus norvegicus
Database: Gene Ontology annotations
Description: Catalysis of the reaction: JNKK + ATP = JNKK phosphate + ADP. This reaction is the phosphorylation and activation of JUN kinase kinases (JNKKs).
Identifier: GO:0004706
Synonyms: JNKKK
Parent terms: is a MAP kinase kinase kinase activity
Aspect: molecular function
Evidence codes: IBA biological aspect of ancestor; IDA direct assay; IEA electronic annotation; ISO sequence orthology; ISS sequence or structural similarity

Genes annotated directly (5):
- Lrrk2 (leucine-rich repeat kinase 2): enables, IBA; IEA; ISO
- Map3k1 (mitogen-activated protein kinase kinase kinase 1): enables, IDA PMID:9110999; IEA; ISO
- Map3k11 (mitogen-activated protein kinase kinase kinase 11): enables, IDA PMID:17064355; IBA; IEA; ISO
- Map3k20 (mitogen-activated protein kinase kinase kinase 20): enables, ISS; IEA; ISO
- Map3k5 (mitogen-activated protein kinase kinase kinase 5): enables, ISO

Genes annotated directly: enables, IBA (5):
- Map3k10 (mitogen activated protein kinase kinase kinase 10)
- Map3k21 (mitogen-activated protein kinase kinase kinase 21)
- Map3k9 (mitogen-activated protein kinase kinase kinase 9)
- Ripk1 (receptor interacting serine/threonine kinase 1)
- Ripk2 (receptor-interacting serine-threonine kinase 2)
